childhood pilocytic astrocytoma
Danio rerio, Alliance of Genome Resources disease annotations

A pilocytic astrocytoma that occurs during childhood.

Identifier: DOID:6812
Synonyms: pediatric pilocytic astrocytoma
Parent terms: is a pilocytic astrocytoma
Evidence codes: IEA electronic annotation

Associated genes (1):
- mapk1 (mitogen-activated protein kinase 1): marker via orthology, IEA based on MAPK1 (Hsa)
